Organism: Homo sapiens
Source: Orphanet rare diseases and associated genes

Associated genes (1):
- MT-TL1 (mitochondrially encoded tRNA leucine 1 (UUA/G)): disease-causing germline mutation(s), PMID:22781753

Disease: Hypertrophic cardiomyopathy with kidney anomalies due to mitochondrial DNA mutation
A mitochondrial oxidative phosphorylation disorder characterized by hypertrophic and dilated cardiomyopathy, failure to thrive, myopathy with generalized hypotonia and increased creatine kinase, developmental delay and/or regression with cerebral atrophy on brain MRI, renal manifestations including chronic renal failure, renal tubular acidosis and lactic acidosis. Additional clinical features include seizures and respiratory failure.
Identifier: ORPHA:324525
Parent terms: is a Mitochondrial disease with hypertrophic cardiomyopathy; is a Mitochondrial oxidative phosphorylation disorder due to a point mutation of mitochondrial DNA; is a Nephropathy secondary to a storage or other metabolic disease; is a Genetic renal tubular disease; is a Rare renal tubular disease
